ONDA8
Homo sapiens, Harmonizome dataset DepMap CRISPR Gene Dependency

Glioblastoma cell line (Cancer Dependency Map)

Link: https://depmap.org/portal/cell_line/ACH-001623
Set type: cell line
Association: gene-cell line associations by sensitivity of cell line to gene knockdown
Measurement: relative cell proliferation

Genes (288):
RGR, ZXDB, UGT1A4, KDELR2, ZNF367, UBOX5, MCOLN2, TFDP2, DUSP1, ITPR1, LDHAL6A, AGO2, PNPLA6, DOK7, SLITRK4, MIGA2, GLB1, NUP37, MSX1, KIF2A, NKX2-5, ZNF879, DEFB115, H1-0, ZEB1,
RBM27, KHDC3L, TXNDC17, KCNN4, ACOX2, TAF1L, PNLIPRP3, PLAA, CFAP410, PPP1R36, KCNIP2, AP1B1, GPR132, R3HDML, HHIPL1, TTYH2, CCL8, PARM1, KRT4, PKHD1L1, GMIP, CUX2, SRD5A3, SLC2A11, GSDMD,
C6, ITGB7, DIPK1B, FKBP11, KRT20, PKD2L1, GGACT, TM4SF18, TMEM98, PRKCA, IL3, ITGA11, PATE1, CATSPER3, NFKBIB, SPATA18, POC1B, CEP72, PRCP, NMS, SNX30, ABCA5, NCEH1, SNRPN, MAPK15,
NCCRP1, GPR158, PRKAR2A, SLC31A1, IFT46, NPM3, ZNF223, RYR1, GREB1, TM9SF3, HP1BP3, STK35, VSTM2A, FGFR1, GRM4, CYB5R4, E2F1, ENTREP1, ANKRD35, KDM5A, SLC25A43, C1QC, ANK1, ENPEP, SLC26A8,
KMT2E, SLAMF9, SAMD5, CABS1, B3GALT1, TGFBR1, GLYR1, APEX2, NLRP13, CRTC1, PIGG, NUP188, CCDC124, CENPU, ADCK5, SLAMF8, CCNY, PAQR8, IFRD2, CARD8, OR10A4, FAM120A, B3GALT6, RERG, RABGAP1L,
CSGALNACT1, OR2A14, NOS1AP, DNAI3, BNIP3L, HOXD9, IGSF23, ELOA, FAM234A, CDON, TIGD6, ACTR3B, GIMAP2, GPR176, USP14, PRKAR1A, OR4E2, FAM184B, MAPRE3, AP3D1, ARSF, EPC1, OR4S1, LACRT, EPS8L3,
MYEF2, INO80E, SP110, POC1A, MTFR1, FGF12, RRBP1, OR2V1, ADAD1, SCN1A, TMEM176B, SH3PXD2A, ADGRE2, CYP3A43, SLC6A1, SLC35D2, CEACAM21, KPNA6, KLHL27, TPM4, GPT, MYO3A, LMNA, BPIFB2, BIRC7,
CALD1, ZNF286A, ZBTB7A, WNT9B, MTNR1B, ELMO2, GRXCR1, RBM5, ZNF229, GBP6, LRP2, TRAPPC2L, PLN, KRT86, SLITRK2, SUPT3H, TMEM201, FABP6, SLC9B2, FRS2, PYM1, KNCN, CRTAC1, POLE3, ACE2,
SLC25A28, VEZF1, BRCA1, MAGEC2, CD53, SLC35G1, ANKRD52, KLF14, HSD3B1, ATP6V1E2, SUPT7L, CYTH1, ACTL7A, TNFRSF6B, TEX14, TRIP13, CLEC2L, ARID1A, FANCM, FADS6, PDZD7, GCNA, SLC35B2, MS4A4A, PANX2,
TMIGD3, TXNL1, HOXB7, CFAP43, IGFL2, SERPINA11, PCDHA13, OR10W1, GAP43, FAM135B, SSPN, UBB, HNRNPA2B1, ANKRD11, PIR, EXT2, ZBTB39, ACTL10, SNX7, CD226, AMBRA1, CIRSR, LCE3C, KCNN3, GJB5,
ST7L, CDK5RAP1, DUXA, PKD2, IST1, LRRC17, B3GAT3, DSCC1, ZC3H4, HEXIM1, SLCO1B3, COIL, OR5M8, PIGK, SMPDL3B, HRH2, KIF12, MESD, LCE3E, CFAP184, CSF1R, CA11, MAP6, NCR3LG1, IL2,
APOB, HERC2, PHOSPHO1, TBX5, NCF4, FHL1, HDGF, CLK3, POLR2M, ZNF101, SCN10A, BFSP2, ARHGEF4
